Ehlers-Danlos syndrome
Homo sapiens, Rat Genome Database disease ontology annotations

A collagen disease that is characterized by extremely flexible joints, elastic skin, and excessive bruising caused by a heritable defect in collagen synthesis, which leads to marked healing difficulties. EDS has five cardinal signs, which may be present to some degree in all of the subtypes. These five cardinal signs are skin fragility, blood vessel fragility, skin hyperelasticity, joint hypermobility, and characteristic subcutaneous nodules.

Identifier: DOID:13359
Synonyms: cutis elastica; cutis hyperelastica; Ehlers Danlos Disease; elastic skin
Parent terms: is a syndrome; is a vascular hemostatic disease; is a collagen disease; is a Skin Abnormalities; is a Genetic Skin Diseases
Child terms with annotated genes: Ehlers-Danlos syndrome spondylodysplastic type 2 (2); Ehlers-Danlos syndrome classic type 2 (4); Ehlers-Danlos syndrome cardiac valvular type (2); Ehlers-Danlos syndrome classic-like 1 (1); Ehlers-Danlos syndrome classic-like 2 (1); Ehlers-Danlos syndrome kyphoscoliotic type 1 (3); Ehlers-Danlos syndrome kyphoscoliotic type 2 (1); Ehlers-Danlos syndrome musculocontractural type 1 (1); Ehlers-Danlos syndrome musculocontractural type 2 (1); Ehlers-Danlos syndrome spondylodysplastic type 1 (2); Ehlers-Danlos syndrome spondylodysplastic type 3 (2); Ehlers-Danlos syndrome periodontal type 1 (1); Ehlers-Danlos syndrome periodontal type 2 (2); occipital horn syndrome (1); X-linked cardiac valvular dysplasia (1); Ehlers-Danlos syndrome classic type 1 (17); Ehlers-Danlos syndrome hypermobility type (2); Ehlers-Danlos Syndrome Type 4 (2); Ehlers-Danlos syndrome classic-like 3 (1); Ehlers-Danlos Syndrome Type 7 (6); Brittle Cornea Syndrome (3); Combined Osteogenesis Imperfecta and Ehlers-Danlos Syndrome (2)
Evidence codes: EXP inferred from experiment; IAGP association of genotype and phenotype; IDA direct assay; IEP expression pattern; ISO sequence orthology; ISS sequence or structural similarity; TAS traceable author statement

Genes annotated directly (26):
- ADAMTS2 (ADAM metallopeptidase with thrombospondin type 1 motif 2): IAGP from ClinVar PMID:22863189; IAGP from ClinVar PMID:25741868 | susceptibility, IAGP PMID:10417273
- ATP7A (ATPase copper transporting alpha): IAGP from ClinVar PMID:10570920; IAGP from ClinVar PMID:18414213; IAGP from ClinVar PMID:25741868
- B4GALT7 (beta-1,4-galactosyltransferase 7): IAGP from ClinVar PMID:25741868 | susceptibility, IAGP PMID:10473568
- C1R (complement C1r): IAGP from ClinVar
- CHST14 (carbohydrate sulfotransferase 14): IAGP from ClinVar PMID:25741868
- COL12A1 (collagen type XII alpha 1 chain): IAGP from ClinVar; IAGP from ClinVar PMID:28492532
- COL1A1 (collagen type I alpha 1 chain): IAGP from ClinVar PMID:10739762; IAGP from ClinVar PMID:11317364; IAGP from ClinVar PMID:15741671; 9 more
- COL1A2 (collagen type I alpha 2 chain): IAGP from ClinVar PMID:11288717; IAGP PMID:15077201; IAGP from ClinVar PMID:16786509; 4 more
- COL3A1 (collagen type III alpha 1 chain): EXP from CTD; IAGP from ClinVar; IAGP PMID:10706896; 8 more
- COL5A1 (collagen type V alpha 1 chain): IAGP from ClinVar; IAGP from ClinVar PMID:10777716; IAGP PMID:10777716; 8 more
- COL5A2 (collagen type V alpha 2 chain): IAGP from ClinVar PMID:11940702; IAGP from ClinVar PMID:17576681; IAGP from ClinVar PMID:25741868; 1 more
- DCN (decorin): ISS from MouseDO
- DSE (dermatan sulfate epimerase): IAGP from ClinVar PMID:25741868
- FBN2 (fibrillin 2): IAGP from ClinVar PMID:16835936; IAGP from ClinVar PMID:17345643; IAGP from ClinVar PMID:17935258; 3 more
- FLNA (filamin A): IAGP from ClinVar; IAGP from ClinVar PMID:25741868
- LOX (lysyl oxidase): IDA PMID:8638917
- PLOD1 (procollagen-lysine,2-oxoglutarate 5-dioxygenase 1): IAGP from ClinVar PMID:10874315; IAGP from ClinVar PMID:14565595; IAGP from ClinVar PMID:17576681; 3 more
- PRDM5 (PR/SET domain 5): IAGP from ClinVar PMID:25741868
- SLC39A13 (solute carrier family 39 member 13): EXP from CTD PMID:18985159; IAGP PMID:18985159; IAGP from ClinVar PMID:25741868; 1 more
- SMAD3 (SMAD family member 3): IAGP from ClinVar PMID:24033266; IAGP from ClinVar PMID:25741868
- TGFB1 (transforming growth factor beta 1): IEP PMID:24399159
- TGFB2 (transforming growth factor beta 2): IAGP from ClinVar PMID:25741868
- TGFBR1 (transforming growth factor beta receptor 1): IAGP from ClinVar; IAGP from ClinVar PMID:24033266; IAGP from ClinVar PMID:25741868
- TGFBR2 (transforming growth factor beta receptor 2): IAGP from ClinVar PMID:16791849; IAGP from ClinVar PMID:16799921; IAGP from ClinVar PMID:18781618; 2 more
- TNXB (tenascin XB): IAGP PMID:11642233; IAGP from ClinVar PMID:23620400; IAGP from ClinVar PMID:24033266; 3 more
- ZNF469 (zinc finger protein 469): IAGP from ClinVar PMID:23642083; IAGP from ClinVar PMID:24825865; IAGP from ClinVar PMID:24895405; 3 more

Further genes annotated to more specific terms (20):
AEBP1, B3GALT6, C1S, DNAJB6, FKBP14, LCN9, LOC101448202, LOC129935240, LOC130059718, LUM, MED12, MFN2, MYH11, NOP10, SLC2A10, SPACA9, THBS2, THSD7B, TTF1, VPS13D
